Organism: Homo sapiens
Source: Harmonizome dataset Pathway Commons Protein-Protein Interactions
Set type: interacting protein
Association: protein-protein associations from low-throughput or high-throughput protein-protein interaction data
Measurement: association by data aggregation

Genes (20):
POLR1H, PLK1, NFYC, MAPK3, GTPBP3, CPAP, PYCR2, RPS6KA3, MAPK1, SEC62, TRIM22, RPS6KA1, CDK2, NRF1, SETD2, YWHAZ, GABPB1, ATXN1, PICK1, CSNK2B

Set: CIC
capicua transcriptional repressor. The protein encoded by this gene is an ortholog of the Drosophila melanogaster capicua gene, and is a member of the high mobility group (HMG)-box superfamily of transcriptional repressors. This protein contains a conserved HMG domain that is involved in DNA binding and nuclear localization, and a conserved C-terminus. Studies suggest that the N-terminal region of this protein interacts with Atxn1 (GeneID:6310), to form a transcription repressor complex, and in vitro studies suggest that polyglutamine-expansion of ATXN1 may alter the repressor activity of this complex. Mutations in this gene have been associated with olidogdendrogliomas (PMID:21817013). In addition, translocation events resulting in gene fusions of this gene with both DUX4 (GeneID:100288687) and FOXO4 (GeneID:4303) have been associated with round cell sarcomas. There are multiple pseudogenes of this gene found on chromosomes 1, 4, 6, 7, 16, 20, and the Y chromosome. Alternative splicing results in multiple transcript variants encoding different isoforms. [provided by RefSeq, Feb 2015] (NCBI Entrez Gene Database, 23152)
Link: http://www.ncbi.nlm.nih.gov/gene/23152
